Nager acrofacial dysostosis
Xenopus laevis, Alliance of Genome Resources disease annotations

An acrofacial dysostosis characterized by underdeveloped cheek bones, very small lower jaw, cleft palate, defects in the middle ear, absent eyelashes, and a notch in the lower eyelids called a coloboma, in children.

Identifier: DOID:5768
Synonyms: acrofacial dysostosis 1, Nager type; Acrofacial Dysostosis, Nager Type; AFD; AFD1; AFD, Nager type; Mandibulofacial dysostosis, Treacher Collins type, with limb anomalies
Parent terms: is a acrofacial dysostosis; is a Mandibulofacial Dysostosis
Evidence codes: IEA electronic annotation

Associated genes (2):
- sf3b4.L (splicing factor 3b subunit 4 L homeolog): implicated via orthology, IEA based on SF3B4 (Hsa)
- sf3b4.S (splicing factor 3b subunit 4 S homeolog): implicated via orthology, IEA based on SF3B4 (Hsa)
